Organism: Homo sapiens
Source: Harmonizome dataset GeneRIF Biological Term Annotations
Set type: biological term
Association: gene-biological term associations from literature-supported statements describing functions of genes
Measurement: association by literature curation

Genes (2321):
KCNJ15, SLC25A13, VSX1, UCP1, PPP1R12B, OXTR, HOXB13, CRHR1, VAV2, NFKBIL1, GHR, NQO1, MRPL19, FOXO3, CD53, CHRM2, BMP2, IRF1, S100A7, TGFBR1, BANK1, ADRA2A, FGF10, NLGN3, UPB1,
ITGAE, PRPF8, LGALS3, MTTP, LIN28B, RPS19, FGF2, PRTN3, IVD, HMGCR, ANPEP, NCOA4, TPH1, FASLG, BCL9, CYP2C18, CHRNB4, SPP1, CPT1B, CAPN10, SLC22A2, GRIK1, LRRTM3, HHIP, FGFR2,
CAT, LIX1, CMA1, UGT1A9, SLC7A5, WNK1, CAV1, POSTN, KRT5, MIR218-1, LEPR, FAM161A, GRM2, MIR149, BMI1, CAST, PRKCA, MS4A1, PLG, PSORS1C1, HSPA1B, ADIPOR1, LINGO1, MMP8, PTGFR,
MAMLD1, TACR3, CASP7, CYP2B6, OTOF, CD209, KIR2DS2, CCL3, SYNGR1, ALPP, KIR3DP1, DGKD, SUFU, LPAR6, F13A1, ERAP1, ANO6, FUS, HOXB1, DCK, COL6A1, SPINK1, CD40, HOXA1, RAB3A,
H2BW1, FGFR4, ANGPTL4, CYP2F1, CD163, MDM4, CDKN2AIP, VPS52, KLF2, VCAN, SCAP, SPANXC, FLT3, IL20, QPCT, CYP2A6, HMOX2, BCKDHA, ARHGEF11, IL9R, CYP2A13, DEFA3, ALOX15, TRPV6, LTF,
SLC14A2, HIF1A, PDGFRA, RELA, SLC45A2, SSTR2, FTO, PLAUR, MMP13, IL1R2, GRIK2, ITGAV, MME, TIAM1, PDCD1, MSH2, CYP2C8, PLA2R1, RNLS, ABCA4, EFHC2, CASP3, NOC3L, CRTC1, TP63,
RNASE2, NTF3, CTLA4, TANK, FUT2, KIR2DL4, GSTO2, APH1A, MIF, GPX3, CERKL, SLC22A4, ITPR2, COMT, C1QA, SLC37A4, KLRC2, SORT1, SMAD4, RENBP, NKX2-5, MLC1, CD226, CD36, EXO1,
ATXN7, SFTPD, ELOVL2, RUNX3, NPSR1, TUBB1, PON1, HLA-DRB4, RRIS, RP1, BCORL1, CHRNA3, IL7, EXT1, FADS2, TCF7L2, ADORA1, EDNRA, MVP, SLC30A8, VAX1, PGF, MOV10, SORCS1, IRGM,
TOLLIP, DPYD, CSF2RA, PCK1, CD27, LHX3, TPM3, RARRES2, HMOX1, CRP, CA4, PARK16, SUV39H1, CC2D2A, HTR1A, CYP4A11, IL9, MCF2L2, SOX2, PIK3CB, TRB, PSMB8, LPA, LBX1, FURIN,
TLR10, SLC28A2, SREBF2, CLEC9A, TNFRSF1A, CRHBP, PSCA, KIR3DL2, MC3R, HOMER1, CYP4V2, NOTCH3, ATG16L1, AAAS, FLG, OAS3, NFKB1, CRISPLD2, FCN2, HTR5A, FABP5, RYR1, AOX1, OPTN, SMN2,
KCNE1, G6PC1, APOM, NRXN1, SOS1, FGB, USH1C, CDKN2A, RNF41, PPP1R3A, MC1R, NTRK2, F3, SMN1, SELL, TP53BP2, MBL2, AMH, DEFA1, LAMB2, CYP1A2, GRB2, MMP12, C5, NAGLU,
HLA-DRB1, NPBWR1, TAP1, ABCA7, NCAM1, DDHD2, ANGPTL3, CTTN, FANCC, PRDM16, ISL1, CALM1, VPS35, CARD9, MED1, LTA4H, CD6, IL13RA1, LECT2, ADIPOR2, WDR36, C1R, PRDM2, AS3MT, MIR204,
BCCIP, SFRP1, ASCL1, IMPDH1, NTF4, FBN1, CHGA, REL, NDP, MIR433, REV3L, SLC11A1, SUSD2, CLOCK, KLRB1, GPT, LDOC1, LOXL4, CST3, SLC22A1, PTGDR, TYR, MPZ, IL3, SPARC,
CX3CL1, SCARB2, VIPR1, COL4A4, GSK3B, TIMP2, KLHL10, TLR5, SGCG, VPS13C, LOX, LPL, IGF2, PITX3, TACSTD2, BIRC2, CSF1R, PTEN, BRD1, MEIS1, CD14, SLC4A10, CCKBR, DISC1, CYP3A4,
CR1, TGFB2, SOST, BRCA1, CCR2, HLA-DOB, MTOR, PTPN1, PLIN1, CXCR4, ALDH2, ATG5, LAMA1, AURKA, EQTN, FGFR3, SFRP4, NR3C2, TP53I3, LAMA2, LIPC, TWNK, STMN2, PON2, HLA-DRB5,
NCOA3, GPBAR1, TBKBP1, WRN, CD44, IL22, EZR, KCNJ8, KCNH1, FEN1, IL17A, XBP1, RHOBTB2, DGCR2, PRSS56, IFNL3, CHRNB3, ELP1, TCN2, ERCC4, PDE4B, GAD1, SMAD7, KCNV2, FLT3LG,
UGT1A4, PMS2, BAX, GDF9, IL1A, ZDHHC8, MTMR3, GALNT2, A2M, SURF1, PTPRCAP, SLC22A12, UBIAD1, SOD1, BCHE, BEAN1, RARB, SDHB, GSTM1, ITM2A, CLDN2, HOXD13, GJB1, NOS1AP, CIDEA,
SERPINA13P, SLC2A4, CDKN2B-AS1, IL2, ABL1, PHACTR2, BACE2, ADIPOQ, IL15, MX1, TGFBI, GJB6, DCN, KISS1, APPL2, BMP4, SLIT3, DDAH1, THRB, UBE2D3, ETFDH, M6PR, GATA4, RTN4R, LGI1,
SEMA3A, MIR552, TBP, CUBN, CACNG6, ANGPTL2, CD40LG, FGF19, PTAFR, ADM2, CDKN2B, CNR1, FCGRT, APEX1, SPINK7, GJA3, ESR1, INHBA, MAOB, RECQL5, FGF7, TMPRSS11A, RELN, NANOS1, EN2,
BACE1, FCGR2A, FKBP6, SMAD3, MET, CD24, GABRB3, IL2RB, POLR1H, BLID, SELPLG, FOXP3, GABPA, GIGYF2, HSPG2, ADTRP, IL27, ERCC5, TNC, HNF1B, OAS2, FGFR1OP2, IGFBP2, IRF5, TBX21,
IFITM3, CACNA1G, NOTCH4, VSX2, HRG, CHRNE, PPT2, RUNX1, FANCL, FXYD5, PJVK, HORMAD2, TRAF6, APOA1, MAN2A1, GCKR, CCKAR, MTAP, PPIL2, AP3S1, IGF1R, RP2, SORL1, PRKN, PRODH,
IRF3, SUMO4, UMOD, NTNG1, ATXN1, ABCA1, GRIK3, DNMBP, SEMG1, DUSP10, CSNK2A1, CYP8B1, GBA2, RAB28, CDH17, SLC7A9, PSIP1, SPRY4, ORM1, HLA-DRB3, TIMP4, ACTN3, EDNRB, UGT2B7, GABBR1,
KNG1, WT1, HMCN1, GSTT1, SLCO1A2, VEGFA, ALMS1, HTRA1, CACNA1H, GRIN1, MTDH, ZFHX3, DCC, AMPD1, C9orf72, CFL1, TLR3, TAC1, FGF4, HOMEZ, APOBEC3D, HTR1B, BPY2, CYP19A1, SMARCB1,
AMHR2, KIR3DL1, ACVR1, SCGB1A1, LOXL1, MT-ND4, ADRB1, CLEC16A, WNT1, MEFV, MUTYH, MTNR1B, TP53AIP1, SDHC, CTSW, CYP2J2, POLH, NFKB2, ERAS, LCE3C, TACR2, MAG, TMEM39A, ZNF202, GPX4,
PSMA4, MYLIP, LY96, ATXN2, GSTZ1, HDAC2, BOLL, PLAU, BRIP1, ACHE, MUC1, BIK, GRM7, DRD3, KCTD12, DLC1, STAT4, GABRB2, HJV, DEFA5, GREM1, ALPL, NLRP7, CHDH, MAT1A,
NFKBIA, SPANXB1, BTBD9, CXCL16, RHD, GCLM, NPR3, PCM1, SERPINA12, TFAP2A, ZNF644, OLIG2, CHKB, IL18, CD86, PICK1, IL1R1, PROM1, ABCC2, IL33, MMP2, VKORC1, MIR5000, ABCA3, CDY1,
LGALS1, RAD50, TPI1, ACVRL1, HEXA, FGG, MTRR, ABCA12, CLCN3, TGM2, TLR4, UCHL1, CYB5R3, NETO1, TBC1D22A, CDK11A, PCDH11X, PCA3, DCXR, ETS2, SLC6A3, HTR3B, NR1H4, HAVCR2, HBD,
WNT10B, IFNL4, ADAR, QPCTL, CYP2W1, ACE2, MAPT, MUC4, INPP5D, NEUROD1, CD93, NANOG, XRCC5, MPO, CHRNA6, CHN2, ADRB3, FCER1A, HTR6, RNASE3, FGF18, SH3TC2, CDA, CHL1, HDAC4,
HULC, SCN1A, PADI4, ACADM, PKD2, POLB, PINK1, SFTPB, BGLAP, DNMT1, CCND1, ADAM33, PIK3CA, CR2, KIR3DL3, PTPN11, AGTR2, THY1, CLCA1, PSORS1C2, FGF20, KCNS1, SCARB1, TTBK1, CXCL2,
FAIM2, P2RY1, INSIG1, LMBR1, LYN, PDE3A, AKAP10, ALDH1B1, CALCA, TLR9, SLC15A4, AVP, GRK1, CARD14, KIFC1, KIF21B, ABCG2, RASSF1, PROKR2, NR4A2, TNFRSF1B, GPR3, DLG5, ROCK1, FCGR2B,
SERPINF1, DOCK4, AGXT, PLP1, ITGA4, CACNB2, DYM, IFNG, TBC1D4, HBB, CAV3, HSPA4, APOBEC3B, ABCD1, ALOX12, PMP22, ASPN, PSMD7, TNFSF13B, TFAM, IL13RA2, CD2, EPHB1, GREB1, NR1H2,
ATXN10, HSD11B1, KCNN3, NOD2, REN, NEIL1, GNAL, P2RX7, NKX6-1, BACH2, CTNND2, PHF11, APAF1, DKK1, AZGP1, SLC44A2, LYPLAL1, PCSK9, EYA1, MSX1, LCN2, IL12A, CSNK1E, CYP11B2, RAG1,
CLINT1, APPL1, HSD17B3, BDNF, CAPN3, APP, CHEK2, HLA-DPB2, KLRK1, NKX2-1, NRAS, TRBV20-1, ATP1A2, TBX6, SLCO1B3, NTSR1, PLPP3, TAF1, STK39, CETP, TAS2R38, FANCA, RGS2, STEAP4, FABP2,
KIR2DL3, CPEB3, TSPO, CHIA, GHSR, ST8SIA2, EPX, GHRHR, TGFBR2, SIM2, IDO1, MSH3, CTNS, SP1, PKP2, ANXA5, TNFRSF4, U2AF1, MYPN, SLC6A9, OLR1, HMGA1, RAD54B, MRPS30, JAK2,
HLA-DRA, FEV, NEDD9, RYR2, MMP11, FOXC1, MRPL4, GNAS, SEMA5A, ERBB3, EDA2R, GNPTAB, OSBPL9, RAI1, COL26A1, C4A, TJP2, SLC6A2, LEP, UCP2, SLC1A3, NR1D1, VHL, BRCA2, PTGER3,
GYPB, BECN1, OCA2, ADCY3, AKR1C3, BBS2, APOL1, CCR4, ABCB5, CENPO, CALB1, DLG3, SCN5A, PANX2, CYP2C19, SNRPE, CTSZ, KLK1, ADAMTS5, BSND, USP20, KIF3A, APOB, RAPGEF1, TNFRSF11B,
EDN3, PACRG, HSPA1A, MYC, HAMP, NGFR, AHSG, KYNU, CCL17, IL17RC, MANBA, FOXP2, AXIN2, RASA1, IL12B, TIMP3, PDGFB, TDRD7, KLF7, NPHP4, PDGFRB, ROBO3, SLC8A1, DAZ1, ROBO1,
LIG4, TLR1, COL1A1, GPD1L, ITGA2B, HERC2, FCRL3, CLCNKB, KLF11, TNFRSF13B, GNB1L, MYO1A, PRKAA2, AQP1, SLC11A2, MMP10, CFTR, APOC3, FOXO1, KITLG, IL4, CDK5, CPT2, CAMK1D, PDLIM5,
GP1BB, HP, HRAS, VAMP5, LIMA1, RAD52, NOS1, COL11A1, GCNT1, RAD51C, PPARGC1B, CYP2C9, PTPN13, IFNAR2, DAZ2, MYOC, CHD7, MEPE, APOBEC3F, CASP10, LBP, JAZF1, CDX2, TMSB15A, RFPL1,
ABCC8, H19, POU2F1, MIR16-1, TSHR, DEFA1A3, ATG10, GNRH1, UGT1A3, AMFR, NLGN4X, SHANK3, GSTT2B, KLK2, MKKS, ACSM3, MGMT, CTSD, KCNJ10, TNFSF11, LDLR, APOA2, IL13, SLC16A2, CGGBP1,
VCAM1, NR3C1, MIR148A, FGFR1, CXCR1, MMP1, B2M, POLG, IL11RA, LPIN1, ACSM2B, PTGS1, ANTXR2, TNIP1, TOMM40, MYCN, STAT5A, GCGR, NQO2, AZF1, SPTLC1, GGT1, MECP2, ATG16L2, CDKAL1,
ARHGAP4, TPH2, RAF1, ALDH1A2, FGF21, HTR2C, FPR1, CBL, PIGA, ITIH3, LCE3D, TNNT1, ACACB, BRAF, ANO5, CRTC3, XRCC4, AHRR, CD19, GRIA1, SERPINB7, IL23R, HDAC3, PTPN2, PITX1,
TP53, PRDM1, PRNP, TXNRD2, SLC1A1, CD69, SOD3, ABCC1, MIR499A, GGCX, KIT, HSP90B1, LTBP4, MYD88, OFC1, HNMT, THBD, MYCL, IL19, POU5F1B, DSG3, THPO, CCL2, DNAAF4, BTLA,
ICAM4, PRSS2, ADRA2B, CPVL, NR5A1, HRH4, FYN, HSPA13, ADGRV1, WNT3, PECAM1, TRIB3, IRS2, MMP9, GP9, SLC19A2, AGTR1, HHEX, SCGB3A2, ANK2, TIMP1, GABRR2, CNDP1, IL1RN, SULT2A1,
TCF4, ALK, MSX2, TRAF1, GPR50, SNAP25, PAX9, PTGER1, CASP8, MYT1L, PCSK2, POU3F4, NPPB, TNFRSF19, KDR, PLEKHG4, GP1BA, PITX2, PPARA, CASR, CA9, TENT5A, PTH, MIR155, TH,
KIF11, UCMA, ITGB1, TTC19, XRCC1, SYN3, C3, MYP15, PDYN, IFNLR1, TGIF1, ITLN1, YWHAE, ABCG1, ERG, ANKK1, NEWENTRY, PDE8B, KIF5A, CCL19, MATN1, RFXANK, SLC4A1, DRD1, BMPR2,
PRCP, ANGPTL6, ZHX2, PLCE1, HLCS, TXN, FMO3, WNT10A, TMPRSS6, CD28, THBS2, MARVELD2, BDKRB2, CCHCR1, NBN, KCNQ1, CCNL1, SERPINA3, CADPS2, TFRC, ALAD, LMNA, DAOA, HMBS, PHLDB1,
CD46, SFN, HBA1, GJA4, ATP2B2, ANG, NODAL, ICOS, TNF, FYCO1, ARMCX2, HLA-G, PROC, SHC2, S100A9, NES, CYP26B1, GLB1, P2RY14, MEST, HSD3B1, ADD3, TXNIP, CHGB, CHRNA4,
ADORA2A, ADAMTS13, BIN1, CHAT, FOXE1, SLC26A4, TNXB, CEP290, EGLN2, MYO1G, AIP, TOPBP1, SERPINE2, LAMP3, CTSS, INSIG2, FAS, SFTPA2, SULT1A1, CD1D, ATP10A, APOH, MMP21, PDE4A, TMEM43,
SYN2, AMELX, HAX1, CRYGD, AIF1, ASAH1, TPMT, HDC, FHOD1, PLA2G6, POU5F1, KLF5, CD55, CREM, OPN4, TEX15, DGKH, MBD1, EGF, MTHFD1, MYH7, NAT1, TGFBR3, CXCL9, EFNB2,
PTGS2, IGF2BP2, VIP, LAPTM4B, FGA, RHO, EGR2, ACE, TSLP, DCANP1, PRPF31, MUC7, PAX4, DYRK1A, B3GAT1, CXCL14, CCK, PRL, IRF8, PARK7, MSH6, IDE, KISS1R, BCR, GRN,
FKRP, SH2B1, ERBB2, IL10RA, SUV39H2, MYP10, GDNF, CXCR3, APOL6, SGCE, SQSTM1, TPM1, MARCO, TRPM5, MT2A, NPR1, CYBA, FCGR3A, CCL18, ZBTB38, PRF1, FABP4, SP8, TNFRSF11A, SMPD1,
ZEB1, CYP2E1, PALB2, ALOX5AP, LY6G6D, EFNA1, NEDD4L, VWF, ALB, CARD8, SLURP1, LGALS8, CD1B, CNGA3, PCSK1, NGB, C5AR2, CYP46A1, LCAT, EGLN1, SORBS1, SLC3A1, SCNN1B, DHFR, SDHD,
OR7C2, PLA2G4C, SIGMAR1, OPCML, RUNX2, NRG1, PAX7, PRLR, PCMT1, LIF, BTN2A1, SLC2A1, RGS4, ADRA1A, DSG1, ATP8B1, QKI, KCNT1, SHANK2, SERPING1, APOA4, MIR34C, MSR1, GIMAP5, HSPB1,
ACKR1, RYBP, CFB, PTPRC, GSTO1, KREMEN1, EPCAM, DPY19L2, KCNQ3, PRRC2A, CFC1, KLKB1, TNFSF10, AKT2, TLR7, RTN4, KRT1, TGM5, CYP3A5, GGH, ALDH1A1, ITGA9, VPS13B, XPC, CALCR,
HCP5, FSHR, CLCN1, CFI, ADH4, DECR1, DUSP6, LIPG, PF4, SREBF1, ABI3BP, AR, HOXA10, GNRHR, UNC13A, DMD, C2, DDX4, WDFY4, SCN8A, MCOLN1, RHOD, CARTPT, FLT1, HPN,
CDK5RAP1, PON3, PARP1, APC, GCK, ATP7B, TYK2, KCNMB1, CNR2, FGGY, ARSA, PRKCZ, GAL, HES7, NLRP1, TIRAP, ARID5B, SLC26A3, ALOX5, TP73, NTRK1, APOA5, LCK, HHAT, CHIT1,
PDX1, P2RY11, GSTA1, ACAN, MMP7, COL1A2, F12, MYO7A, AVPR2, TNFAIP3, MIR196A1, GCLC, KLF14, GPX1, CD8A, KLK3, CYP21A2, FGD1, TTBK2, TRAF3IP2, MFRP, N4BP2, AMELY, MDGA1, PAX6,
CCL4L2, SLC45A3, IBD5, FGF1, TP53BP1, BBS10, MIR31, KCNH2, SPINK5, GLI1, CD244, DNAJC13, DPYSL3, FRMD4B, C1QC, ARL6IP5, ACD, MS4A6A, RXFP2, LRP8, TERT, TYRP1, LHCGR, STS, TSNAXIP1,
F8, AQP4, PIP4K2A, DKK4, GH1, TNFAIP8, SMAD2, GDF5, RET, RNF114, DTNBP1, SOD2, ARG1, FOLH1, GDAP1, ST2, PTPN22, NAT2, PRDM9, CYP27B1, NGF, ETS1, TIE1, ADAMTSL4, SLC29A3,
CACNA2D1, BMP7, NOD1, ANXA1, TIMD4, GSTM3, IRF6, BLM, SERPINB9, MTMR8, HGD, ITPA, GOLM1, CTXN3, BBS12, ROS1, RS1, IL6R, MEF2A, REG4, NAMPT, PRKACB, MOG, TRA, PNPLA3,
LMX1B, IL2RA, PAH, DRD4, CRY1, GNAQ, IL7R, CTNNB1, SUPT3H, DCSTAMP, NLRP3, LRP1, CYP3A7, TRPV1, USP46, CPSF2, PSEN2, ATXN3, XPA, PTGIS, RAD51, FANCD2, SPRY2, HSPA5, RTN3,
KCNK17, CYP11A1, UCP3, AHR, CHRNA5, GLO1, TPSAB1, ORAI1, MAGEL2, IL17F, ERCC1, IL15RA, CLEC4M, SAA1, ABCG8, NOS3, TNFRSF6B, CDH1, ABCB11, ATP2B1, TMEM127, TNFSF13, DNAJC6, BRAP, PLCH2,
NOG, CHRNA7, MFSD8, ITGB3, HORMAD1, ASXL1, OAT, BTD, CSNK1D, GNE, CPE, CDH5, MGLL, ABCE1, CHEK1, RXRA, KMT2A, DAO, INSR, TTR, ATP1B4, ARHGEF10, SLC17A7, OGA, CD248,
KRT14, CD58, GJD2, GSTT2, DEFB1, GALK1, STAT1, NR4A3, IL16, ASIC1, MARK4, HTR1F, SC5D, ITIH1, NEUROG3, XRCC6, ADD1, TBXAS1, COL4A1, PTPRD, RIPK2, ICAM1, CDK4, CCL4, CNTNAP2,
EPHA2, CXCL8, CLU, TEF, HCK, DCT, CC2D1A, VCP, NRIP1, PICALM, SNHG32, FMR1, UHMK1, PER2, STX1A, IL4R, FCRL4, KIR2DL5A, HECTD2, MIR196A2, SLC12A2, MICA, HTT, CDKN1B, NOTCH1,
EMP1, CYP2U1, AMACR, RIT2, ANGPT1, IFITM5, TNFSF9, EPO, CCR8, SST, CD80, DPP10, VDR, IFNAR1, SLC2A3, SEPTIN9, PFKP, BST1, FZD4, MGP, TOR1A, ERCC2, NINJ2, MIR34A, BLK,
ORMDL3, CCL5, HLA-DQA1, ACP1, NDE1, OR4X1, SEL1L, CCDC26, SLC2A10, MIR100HG, ITGAX, LRPAP1, ELMO1, DUSP4, PLEKHA7, MYO5B, ITPKC, CYP1A1, DAZL, RHOC, CXCL12, PPP1R1B, SIM1, IRAK1, ARRB2,
SELENOS, CD70, SLC6A4, LGALS2, SFTPA1, PBX1, MDGA2, TNFSF4, ETM2, ACOT13, GDF1, SLC2A9, UBE2N, COL6A4P1, SNAPC4, FUT3, ANOS1, KL, NPTX2, VAMP2, KCNJ5, IFNGR1, EPHX1, SLC22A3, IL3RA,
VPS53, FABP3, ELAC2, IL10RB, TNFRSF18, WFS1, MICB, CNP, CLPTM1L, SOX5, CYP4F2, IL12RB1, HTR2A, NPY, COL3A1, YAP1, DHCR24, CRHR2, MYBPC3, CEACAM21, TBX1, LRP6, MIR27A, NKX3-1, MORC4,
LPAL2, SLC12A3, CCL22, AGT, MTR, PER1, FCN3, DYSF, CFH, AURKC, CREBBP, SHBG, DBH, FAM13A, SP110, MC4R, MATN3, KIR3DS1, WWC1, SHH, BTRC, FPR2, GJC3, C1GALT1, TRPC1,
EP300, GALT, MTHFR, CDK2, SLC2A14, LRP2, GLRA1, GABRA6, ADH1C, KIR2DS4, HTN3, CACNA1C, CCL3L1, KIF21A, RHCE, ENTPD4, DNAJC5, MYBPC1, ELN, FCGR3B, TOP1, CBY1, ERBB4, CD4, MSMB,
NFE2L2, HSPD1, PLA2G7, CD33, PSENEN, PTCH1, HLA-E, PSMB9, GAD2, CES2, C7, ANKH, DBT, SV2A, CCL4L1, SELE, HLA-A, TMC1, IL18R1, NR1H3, CBS, CCNE1, APOC2, AGO2, PPIA,
PHEX, ZNF804A, OPRD1, IL10, HAVCR1, MCM6, RAB29, DDC, PARD3, SLCO1B1, IL6ST, PTX3, MBP, CTHRC1, ADH1B, AGER, ENG, NAPG, SHMT1, VTCN1, CASP9, PPARG, MFSD2A, MLH1, IL23A,
MMP3, ID2, SIRT3, NF1, EXOG, AQP5, SPG11, EPHX2, GDF15, ZNF469, TFAP4, FOXA2, ADRB2, ERCC6, C1GALT1C1, PNPLA6, SEMG2, EYS, HERC1, EIF2AK3, CRYAB, ALDH7A1, NR1I2, ZPBP2, SIAH2,
FAAH, HLA-DPA1, LTA, SIRT1, RXRG, NRG3, MAP3K1, CDC123, ENTPD1, CTRC, MESP2, KRAS, GNL3, GSTP1, HLA-C, GLT8D1, PI4KA, INSL3, PRRT2, VAV3, ESR2, CAMK1G, EIF4G1, FHIT, ARMS2,
MIR190A, CCR5, FN1, PEMT, PPARGC1A, CLEC2D, NR1I3, HDAC9, PNPO, PANK2, OPRM1, NCOA5, ZBTB17, WRAP53, HGF, SLC1A2, MIR16-2, F5, PTGDR2, SHOX, SPARCL1, CPB2, GRM3, MIR124-1, PIN1,
TGFB3, CHI3L1, TF, DDAH2, CYP17A1, CCND2, TFEB, LUM, PLEKHH2, LEKR1, PABPN1, OGG1, PPARD, STAR, RNASEL, MIR143, LCT, INS, MYH9, MIR888, SLCO2B1, KMT5A, CFAP251, ITGA2, TNFRSF9,
MIR34B, CIITA, PROP1, SLC22A5, VPS54, RPE65, IL5RA, VKORC1L1, DAPK1, UBE2L3, RBP4, MIR502, POR, CYP2D6, IKZF3, HIPK2, ATL1, TLR6, TAP2, ZEB2, WHRN, PHOX2B, NPY2R, WNT3A, NPPA,
LRRK2, GC, PSEN1, SOX10, PNMT, RTEL1, ALDH5A1, BCL2, EMCN, FANCG, NRXN3, GHRL, GFAP, CDKN1A, ADSS2, TNFRSF10A, TACR1, STAT3, SPAST, SLC25A38, TPO, HSPA1L, WNT7A, PGAM4, PROS1,
CP, MAP2K1, SERPINE1, SOCS3, CALHM1, PAPPA, MLN, IGF1, KIF2C, PSMA6, DDO, ATP5MK, RPS6KA2, GCH1, HLA-DQB1, TYMS, ABO, BCKDHB, GABRG2, ANGPT2, HLA-DPB1, NYX, CTNNBL1, PCNT, PSMD9,
SETD7, GBA1, PRSS1, CRB1, DLG4, ARHGAP45, ERRFI1, CSF2RB, RASAL1, VEGFD, MIR21, CABIN1, PRKCH, C6orf15, MT-CO1, PPP2R2B, FXN, ECE1, FH, LRP1B, COL9A2, SEMA4D, MYBBP1A, ROCK2, CHRNA2,
MTHFD1L, FTSJ1, IFRD1, IRS1, HSPA2, FGF23, DIO2, KIR2DL5B, STAT6, MPL, RAG2, BMP15, NCSTN, LHX6, ITGAL, QSOX2, THBS1, GUCY2D, PPP3CA, CMYA5, CYP2R1, TOX3, CCL21, AQP2, HLA-B,
UGT1A1, DROSHA, DRD2, CBX1, MIR95, SAA2, KIR2DL2, S100B, HAS2, MRE11, MIR5009, TFR2, MDM2, CDC73, WNT9B, SETX, MAFB, ZBTB12, NPM1, NFATC1, AOAH, CXCR2, EXOC3L2, PTPRZ1, F7,
UGT8, CCM2, PRPH2, IFNA1, TBX5, SIRPA, HNF4A, DSCAM, HBA2, MEN1, PAX8, PAWR, PDCD6IP, UTS2B, CYSLTR1, MT-ND6, CASQ1, PRM1, BIRC5, COL4A3, SELP, IFIH1, INPP4A, NPHS2, SCD,
PPP3CC, SLC31A1, COL2A1, TGFA, ELOVL4, TARDBP, TNNT2, ATR, CD164L2, KLF6, SLCO2A1, HMGA2, SPTBN1, CBX5, ENPP1, NOS2, TEK, TLR2, APLN, CISH, IGFBP3, MDK, XRCC2, RMRP, CTH,
ATP10D, HSD17B6, APOE, GPT2, SP3, CD300LF, HOMER2, LY86, MIR27B, PLAT, SYCP3, ANK1, ATP6V1B1, FADS1, NUDT1, DMPK, ZNF365, UTS2, ABCA13, RBX1, PIGR, SOAT1, NPC1, CYP1B1, RPGR,
TXNDC5, TG, DEL22Q11.2, G6PD, DNMT3B, NOTCH2, POMC, MYO9B, MEF2C, PYY, CAV2, SNCA, EEA1, EDA, BPIFA1, SLC18A2, CXCL13, GIP, ADAM10, NECTIN1, UBQLN2, TGFB1, TMPRSS3, TCL1A, ATM,
GLUL, MAOA, LILRA3, SERPINA1, TSNAX, MCC, HFE, TFPI, CREG1, MUC5B, KIR2DS5, SOCS2, SRD5A2, ABCB1, TMEM18, USF1, SIRT2, GLIS1, MAP2K5, PDE4D, FABP1, APOC1, EDN1, CCR7, TOMM70,
HMGCL, CYP7A1, RGS9, XRCC3, KLF4, GRIN2B, IRAK4, EGFR, CRH, FUT1, MIA2, FGF8, PER3, SCNN1G, LCE3B, SMYD3, NNMT, CD34, KDSR, PRKCB, MS4A2, FSIP1, WNT4, CFP, F13B,
SLC7A7, F2, VAMP8, HSP90AA1, DAOA-AS1, STK10, PCGF2, HSD17B1, SULT1A2, MBD4, STH, CX3CR1, P2RY12, HNF1A, PPOX, TREM2, SLC23A1, OXT, PAFAH1B1, CDH7, RETN, AIRE, ADAMTS9, LTC4S, PROX1,
MYO15A, PHGDH, OPA1, MAPK1, G6PC2, ITGAM, GJB2, CHD5, GAA, CPS1, SLC19A1, NEDD4, MIOX, ACSL1, TERC, ATP1B1, CCR6, FBXO7, PRPF3, IAPP, AKT1, KCNJ11, MYH14, FOXO4, IL6,
PROCR, GGT2P, FXYD6, ABCC9, GPR174, PFN1, ATP13A2, LRRC4, CXCL10, MRC1, GNB3, IL21, IL1B, PGR, ADM, GPC3, LRP5, FTL, PRLHR, BSCL2, MIR146A

Gene set: population
